GO term: microtubule lateral binding
Species: Mus musculus
Database: Gene Ontology annotations
Description: Binding to the side of a microtubule.
Identifier: GO:0099609
Parent terms: is a microtubule binding
Aspect: molecular function
Evidence codes: ISO sequence orthology

Genes annotated directly (2):
- Kif5b (kinesin family member 5B): enables, ISO
- Mapt (microtubule-associated protein tau): enables, ISO
